# histidinemia

Organism: Xenopus tropicalis
Source: Alliance of Genome Resources disease annotations
Evidence codes: IEA electronic annotation

A histidine metabolism disease characterized by a deficiency of the enzyme histidase.

Associated genes (1):
- hal.2 (histidine ammonia-lyase, gene 2): implicated via orthology, IEA based on HAL (Hsa)

Identifier: DOID:0060168
Synonyms: deficiency in histidase; HAL deficiency; HIS DEFICIENCY; Histidase deficiency; histidine ammonia-lyase deficiency; histidinuria
Parent terms: is a histidine metabolism disease
